hypermethioninemia due to adenosine kinase deficiency
Rattus norvegicus, Rat Genome Database disease ontology annotations

A hypermethioninemia characterized by autosomal recessive inheritance of developmental delay, early-onset seizures, mild dysmorphic features, and characteristic biochemical anomalies, including persistent hypermethioninemia that has material basis in homozygous mutation in the ADK gene on chromosome 10q22.

Identifier: DOID:0111038
Synonyms: ADENOSINE KINASE DEFICIENCY; ADK hypermethioninemia; ADK-related condition; autosomal recessive mental retardation 8; hypermethioninemia encephalopathy due to adenosine kinase deficiency; hypermethioninemia encephalopathy due to ADK deficiency
Parent terms: is a hypermethioninemia; is a intellectual disability; is a visual epilepsy; is a Developmental Disabilities
Evidence codes: ISO sequence orthology

Genes annotated directly (1):
- Adk (adenosine kinase): ISO from OMIM; ISO from ClinVar PMID:25741868
